# Scheie syndrome

Organism: Xenopus tropicalis
Source: Alliance of Genome Resources disease annotations
Evidence codes: IEA electronic annotation

A mucopolysaccharidosis characterized by corneal clouding, facial dysmorphism and normal lifespan.

Associated genes (1):
- idua (alpha-L-iduronidase): implicated via orthology, IEA based on IDUA (Hsa)

Identifier: DOID:0060222
Synonyms: MPS1-S; MPS5; MPS V; mucopolysaccharidosis 5; mucopolysaccharidosis I S; mucopolysaccharidosis Is
Parent terms: is a mucopolysaccharidosis I; is a syndrome
